Gli2 (GLI-Kruppel family member GLI2)
Mus musculus, ChIP-Atlas target genes

Method: ChIP-seq peaks within 1 kb of the transcription start site, averaged over public experiments; at most 1,000 genes are listed

Genes ranked by mean peak score (369):
Asmt, Oasl1, Ptch2, Thrap3, Ltbp1, Sfi1, Slc12a4, Ilf2, Fmc1, Agbl5, Ccr1l1, Mynn, Dynll1, Septin2, Hdlbp, Ptch1, Or51ab3, Mettl26, Knl1, Rab11a, Prmt5, Ndufs7, Tia1, Smarcc2, Cfap418,
Dux, Sacm1l, Or13a1, Lta4h, Ctnna3, Rab34, Acp6, Dock9, Polg, B4gat1, Ccr3, Pdcd1lg2, D830030K20Rik, Crebzf, Mrpl44, Gm5458, Apol7a, Gprc6a, H4c8, Gbp6, Fmo2, Qtman, Plekhg2, Slc43a3, Btg3,
Slc25a53, Stxbp5l, Psmb3, Kansl3, Wbp4, Elf1, Cd1d2, Garin1a, Anks3, Dnaaf8, Rnase4, Ang, Eapp, Rdm1, Lrrtm2, Med16, Commd6, Ppp6r3, Scart2, Adh6a, Kcnj8, Gm14625, Zfp607b, Zfp978, Vmn2r4,
Zfp981, Cd48, Polr3e, Ak4, Or1o1, Yy1, Dnase2b, Ugt1a1, Ttc32, Tex14, Zbtb33, Vmn1r51, Or6z1, Msrb2, Fancc, Heyl, Zfp112, Vmn1r81, Tas2r134, Seh1l, Gramd1c, Esp24, Ccdc107, Foxl1, Tpte,
1810009J06Rik, Erdr1x, Or13a20, Echs1, Mfap2, Zfp354c, Hnrnpa1l2-ps2, Zfp747l1, Gm11541, Rps29, Gm10408, Gm5797, Ripk2, Rab5b, Or2y8, Myog, Drc8, Adh4, Dnajc5b, Spata31e2, Or10d5j, Tmbim7, Smox, Or1e19, Neurl1a,
Blmh, Ensa, Tmem64, Gramd1b, Get4, Grid2ip, Dcaf11, Mab21l2, Slc9a3, Lztfl1, Glyatl3, Daw1, Zfp707, Tc2n, Zfp982, Wdr41, Gid8, Dido1, Psg16, Chmp6, Washc2, Rnase2a, Vash1, Trat1, Rp1,
Paip1, Nr1d2, Tex51, Cfap97d2, Zfyve21, Xrcc3, Pygo2, Gsdmc, Fmo13, Cry2, Zfp267, Tmem17, Or11g7, Obp1a, Acta2, Cox6a1, AAdacl4fm3, Cyp2j8, Cfap206, Pdk1, Irs2, Ephb3, Trappc3l, Tespa1, Tamm41,
Or5g26, Gm19774, Alyreffm13, Alyreffm14, Alyreffm10, Alyreffm17, Alyreffm16, Gm21293, Alyreffm15, Gm904, Dnajc16, Stk11ip, Or2y12, H2al1i, H2al1f, H2al1d, H2al1c, H2al1a, Cyp2c55, 4930590J08Rik, Cacng2, Sp140l1, Psmd5, Ctnnd1, Ttc28,
Adss, Tpgs2, Pate4, Eeig1, Ndufb5, Mrpl47, Efs, Snx17, Eif2b4, Chil5, Cd2ap, Marchf2, Cibar2, Pnn, N4bp2l2, Mageb3, Potefam3b, Ctdspl2, Bcam, Slc16a2, Psmb6, Or5an1, Nsrp1, Ndrg3, Ism2,
Hmgn1, Tomm40l, Stx5a, Hsd17b8, Cyria, Apoa2, Tex54, Thap4, Atg4b, Twf2, Gm3383, Tmem256, Nlgn2, Atf6, Sult1b1, Foxj3, D8Ertd738e, Chmp3, Cdc37, Ca13, 4930512M02Rik, Vmn1r4, Fmr1nb, Rcn2, B4galt1,
Xpc, Lsm3, Hexd, Arxes2, Limk2, Wdr89, Ugt2b38, Or4a75, Kir3dl1, Ifit1bl1, Hdgf, Evi5l, Chrna10, Or4k15c, Mapk14, Gnas, Mtrf1l, BC107364, Scrib, Pgk1, Ireb2, Sprr2a2, Sprr2a1, Plag1, Trim43b,
Smr3a, Rps15, Pemt, Gm7592, Gm5165, Dnajc4, Atp6v0e, Arl15, Abcd4, Rnf7, Lrig1, Gsta5, Lasp1, Dgat1, Ssxb1, Lrrc74b, Igbp1b, Cipc, Cflar, Robo2, Qtrt1, Gins2, Ric1, Litaf, Cltc,
Pold4, Slc25a36, Lyzl1, Septin14, Rpl27a, Zim1, Sytl3, Rabgef1, Pglyrp2, Or2t47, Emcn, Dpp7, Ckap5, Zfp960, Gm13271, Cnnm2, Mrgpra6, Tead2, Slc12a9, Rbms2, Polq, Map4, Haspin, Catip, Smn1,
Rad51ap2, Elf2, Adamts20, Sp110, Poldip3, Or2y11, Defb9, Naip7, Vstm2l, Znhit3, Rrp7a, Prl5a1, Lrpap1, Crybb2, Bckdk, Ppm1g, Nck2, Clptm1, Arhgef1, Ppil2, Irf7, Fxyd1, Zkscan17, Edem3, Sirt4,
Nr4a1, Alyref2, Unc93b1, Nfix, Tpst2, Gtf3c6, Vps36, Rpl22, Lyrm7, Mthfd1, Gli1, Pthlh, Mef2c, Bmp4, Myod1, Gast, Bmp2, Myf5, Kit
